# multiple epiphyseal dysplasia 7

Organism: Caenorhabditis elegans
Source: Alliance of Genome Resources disease annotations
Evidence codes: IEA electronic annotation

A multiple epiphyseal dysplasia that has material basis in homozygous mutation in the CANT1 gene on chromosome 17q25.

Associated genes (2):
- apy-1 (Apyrase apy-1): implicated via orthology, IEA based on CANT1 (Hsa)
- ZK563.7 (Apyrase): implicated via orthology, IEA based on CANT1 (Hsa)

Identifier: DOID:0070302
Synonyms: EDM7
Parent terms: is a autosomal recessive disease; is a multiple epiphyseal dysplasia
